# ventral entopeduncular nucleus

Organism: Mus musculus (genes given as human orthologs)
Source: Harmonizome dataset Allen Brain Atlas Adult Mouse Brain Tissue Gene Expression Profiles
Set type: tissue
Association: gene-tissue associations by differential expression of gene across tissues
Measurement: gene expression by in situ hybridization

High expression (533):
VMO1, VASH2, RASL12, OR10V1, TOPBP1, CLDND2, LRAT, PMCH, RNF151, RBBP9, GPR33, BORA, GLI3, IGHMBP2, BPGM, BLOC1S3, MFSD1, TPGS1, ZSCAN12, RETREG1, LMBR1, TOP1MT, ACTBL2, DPT, DYNLT1,
GARRE1, RALGDS, POLR3D, GLYAT, UBE3D, JAG1, PGAP1, DPAGT1, ZXDC, PARP3, CLDN4, MGAM, ADAD2, DNAL1, ASF1A, ICE2, PDCD11, TSPAN2, SLC22A15, TEX56P, KLHDC9, TMEM167B, RFX4, FBXW10, CHST3,
C6orf15, XIRP2, CEACAM1, MED29, TACC3, AZI2, CSRP1, CENPL, CDC42EP2, RAI1, ZNF316, C11orf52, HSDL1, ERGIC2, ZNF416, HCRT, DMBX1, PLEKHA3, CERS4, SGCG, NFKBIZ, PRSS46P, PDZD7, ASPA, FLJ22184,
ADAMTS13, ABCA9, BHLHA15, RAB31, TECTA, MYL6B, ADRA2A, SRPK1, CNOT10, GOLGA7, RNASEH2C, APOA1, GPR107, NENF, SLPI, MVK, ARMCX3, ZNF787, ABRACL, TCF21, DNAJB8, GRN, GABRP, EIF4A2, IFFO2,
TEPSIN, LENG1, TAS2R16, TRIM26, ZFP92, HHIPL1, CD5, TMC2, ARV1, TOR1AIP2, PAFAH2, SLC10A1, NEMP1, TMCO6, HOXC11, MAB21L3, TCERG1L, RSL24D1, BPIFB4, IRF6, PIK3R2, AKT1S1, AZGP1, AMTN, OTUD7B,
SLC24A1, STX2, ICAM4, F2RL1, CLCA2, RBPJ, TMEM179, CPVL, DNAJC13, SPATA9, ZCRB1, LCN2, CD200R1, GCGR, FGFBP3, MRM2, SEMA4D, FCRL5, MAGEA10, JARID2, MYBPH, RTKN2, PAF1, POLD1, LCK,
CWC15, IL12B, CLRN1, MTERF1, GARIN1B, SIMC1, CABP2, CDH23, ITPRIPL1, SFTPD, CARF, TENT5A, IFRD2, NGRN, PDIA6, CDC27, UCKL1, TBC1D32, SKIC3, RNASE13, RIOK2, TMEM217, AREG, HHAT, TLR6,
CAVIN3, ALG5, LYSET, S100G, ASPN, IGF2, SKA2, SAP18, SKAP1, AGMAT, RFC5, SLC44A1, PQBP1, TSGA10IP, PWWP2B, MAGT1, CHODL, CDK15, AQP7, LHFPL4, FAABTP, SLC67A2, DRC4, CCDC178, ARHGAP45,
L3MBTL1, RBM18, CCNB3, DCAF17, SPIRE2, NANOS1, BRWD3, OTOP3, NPM2, RNF24, TMEM59L, COX7A2L, LDOC1, ZNF507, HYCC1, CRIP1, MMP2, LAP3, KCNJ16, PKD2, DAAM1, CENPC, KLHL25, THBS2, IL7R,
BUD23, ANKRD42, CABYR, MRTO4, REM2, KRT14, MCM9, STAT4, BMP2K, DDRGK1, C3orf70, THEM5, CCDC42, CBR1, TNFRSF14, RNF122, BFSP2, MPHOSPH9, FGD4, STYXL1, DUSP23, DACH2, OR1Q1, OPALIN, CCP110,
LYZL4, LMO1, WNT3A, NPC2, SNCAIP, SLC15A2, SET, N4BP2L1, HSD3B2, TPRG1L, TNFRSF17, CBY2, AGO1, SLC29A3, ANKRD11, TMEM248, CXCL17, FFAR3, PLEC, PTPN23, C6orf120, ZMAT5, CLEC4M, RANBP17, FBXL21P,
NPHP1, MPG, NOP14, LBH, MOB1A, SOX10, GRAP, MLEC, WRAP73, RHEBL1, ZSCAN22, ASCL1, NEUROG1, TBX2, AMACR, TNRC6A, SGCA, SPATA6, PTP4A1, AP4B1, FLNC, TRIM59, COL9A2, NOXA1, RAD51,
UBE4A, MET, ENPP6, GALK1, NME1, IAPP, HOOK2, CCDC93, BRD3, DUSP19, GAREM2, PADI4, NUDT1, PRCC, LRRN4CL, C1orf174, KLK9, PAPSS1, GSN, XPA, TRHR, CMTM7, TOP3A, MYLK, FBXL4,
TSR2, SCARA5, PPP1R14A, CNBD2, CETN2, ABCC12, ARAF, EPPIN-WFDC6, CCDC70, OTOA, PGLYRP1, TRH, SCP2D1, PNPLA1, XKR6, CCR10, ARHGAP24, RDH12, NPAS3, TOP1, TMEM26, TP63, ECHDC1, PCDHB3, ST6GALNAC1,
ZNF43, ITIH1, RPF2, IFT140, DCXR, SLC51A, ZCCHC9, BPI, SYK, QPCT, LMBRD1, INTS9, DPH2, ABCC8, CREB3, TNF, KDELR2, AUNIP, CFAP276, CD2BP2, SLC22A24, ALDH3B1, KLHL31, ARHGEF18, TPPP,
UCN3, SMURF1, USP44, ZCCHC4, APLF, ZNF839, RPS21, OCRL, WDR31, SPATS1, STAR, PACRG, MYBL1, PCDH11X, MUC13, RAB7B, UGDH, PHKA1, TSLP, MME, TMC3, MFNG, PHF8, KDM4D, CDX1,
CYP11A1, POLE3, MARVELD2, SLC25A38, SACK1G, FEZF1, TMBIM6, MRPL12, HBS1L, PGAP4, GTSF1, RSBN1, SCN5A, DENND1B, ANKRD61, TBL3, PIK3C2A, DDX39B, LUC7L, IGFBP1, RITA1, SLC28A3, SMIM23, DDX27, LAMB3,
SDHAF2, UMOD, WFDC5, ATXN7L2, DENND4A, LMBR1L, ERP44, ABRA, WIPI1, WEE2, PNCK, GAST, ZFYVE1, RUBCN, PTX3, TXNDC8, GPHB5, IL2RG, PAN3, TACR3, SYT15, ZNF276, GADL1, COX7A2, P2RX1,
ISCA1, GFY, RSPH4A, TPPP3, CCKAR, MACROD1, CD8B, TFAP2E, CNPY3, FAM221A, MACROH2A1, EAF2, TRIM50, TMEM243, ENTPD1, KATNIP, CLMP, ZNF710, FMC1, CYB561A3, RP9, DHX57, RRS1, MRI1, NADSYN1,
EIF3M, FCGR2A, RAP1GAP2, VCL, DNASE1L2, MIS12, FMO2, CBX4, SOX21, PTF1A, SEMA3D, TSKS, LPCAT1, CPA2, LGALS2, TXNDC5, GALR1, CHAF1A, ZNF408, UNC45B, SPTY2D1, AGO2, PLP2, OLIG1, SGK2,
DCN, YIPF4, GNGT2, FREM1, DDAH1, PBLD, GET3, C2CD3, CCR5, ANKRD49, PUF60, SYNJ1, SH3TC2, CARD11, TLX1, CENPT, VKORC1L1, ARRDC3, KATNAL1, TP73, MRPL54, ZNF250, RBL1, SYT4, FAT1,
RTKN, NOG, SLC2A5, RCBTB1, CSE1L, CEND1, ADISSP, BPIFB3

Low expression (597):
NAF1 SLC6A2 TSPYL5 NT5C2 PTGER3 TDO2 CHST14 MKKS GDF10 HIPK3 NEB DNASE1L1 ZFP3 DDX20 ABCG8 PIERCE1 PEX26 ETFB DNAAF6 DAO PLAC8L1 RNF222 AKNAD1 GIPR RALGAPB
CCDC71L VPS36 IL1R2 CATSPERD KIF21B SLC25A21 RTN4IP1 EXOC4 SLC22A16 SPOPL LTC4S GARIN5A GFRAL YEATS4 FIBCD1 KHSRP MCM6 TBC1D8B MXD1 LGALS3 CLEC18B NMNAT1 CSPP1 PHF7 ACTL9
FBXL17 FPGT ANGPTL4 GREB1L DRC11 ING5 IL2RA BIN3 LRP2 LEP ZFP2 KBTBD2 GNG10 MPP7 GTSF1L DENND3 DDX49 UBQLN3 LEMD3 CFAP97 POLL LAPTM4B HAO2 C12orf60 CSTF1
SCGB3A2 CFLAR CCDC138 MLIP ERICH3 OVGP1 OR3A3 SLC7A7 TRIM8 B3GNT7 NDUFAF2 OMD PCDHA2 FREM2 KSR1 ATF6 CTLA4 SLC25A44 CEP20 VIT DDX19A MYOF CCNG2 EXOC5 ZNF780B
TAMM41 NPVF MRPL11 AMPD1 WASF1 LDLRAD3 FUT4 HAT1 PGC GRK4 CYP2C18 GOLPH3 CEL RBM15 NUS1 ZNF519 ARHGEF28 ABHD17A ZNF180 FSCN3 LAYN IFNE CLEC5A MITF USP43
IGF2R FBXO27 PFDN4 METAP1 ATP10A ZNF275 SUDS3 TSACC MFSD12 GAS2L1 SKA1 NSD3 PRDM5 PRSS21 GRB14 SEMA3G JHY CASP2 ING3 RLN1 C12orf71 MAP2K2 CD14 UMODL1 ZNF18
SELENOI KCNQ4 CLYBL RASA2 TRIO SLC16A5 OSGEPL1 PEX11B MAN1C1 CLEC16A IRF4 ING2 DUSP4 KCTD14 MINPP1 FUT2 GRM6 LYAR HOXD13 CHM C5orf63 SNN MOB3A THAP7 CEP128
TAF11 TUBGCP4 ZNF277 RFX6 SPEN FTH1 B3GALT1 COA4 CCL3L3 FAM185A SMAGP CORO2B PPIL6 RAB12 USP53 HELZ CYB5R4 DRC10 JAGN1 MEOX1 TBL1X CXCR4 WIZ PJVK ZNF652
RHOBTB2 PBXIP1 SLC35E3 CFAP251 NUP133 INCENP CD34 GZMA NCF4 PRR9 MYO5C UBE2U GATC INSC PPP1R3B SHLD1 METTL3 COL5A3 SLC7A8 DIO2 FMO4 GPAM DHPS TMEM44 COL27A1
ANKEF1 FSIP2 RNF217 RCOR2 SEPTIN5 NUP153 TMEM150C PORCN ABCC1 TAPT1 RNF144A ABHD6 WSCD2 PDAP1 RAPGEF4 SOWAHB NAA50 RHPN1 TGM6 GLT1D1 OGG1 LAMTOR3 CCDC97 MTMR3 USP36
C1RL C12orf56 FUNDC1 PBX2 MLF1 MAP3K8 GASK1B CCNJ PSMC3 RBMX GSPT1 EGR2 SPPL2C DPPA2 PSMD5 SLC25A40 NOL4 SPSB1 TET2 LNX1 CYP24A1 ZIC2 CHERP MRPL40 UTP3
HPS4 MBD2 TPRG1 TESK1 GABRA6 LRRC73 CSNK1A1 CD300LF SERAC1 LY6G5C ATXN7L1 USP35 TG KATNB1 TNFAIP8 PABPC5 DTWD1 PARP16 ADGRG4 NKPD1 PYCR1 ARK2N ZBTB10 GID4 PRDM10
UAP1L1 KRT84 PAK1IP1 DBT DCDC1 NLN DNAH11 TDRD1 SNRPD3 UCHL5 CFP WNT7A TFAP2B CGGBP1 CFL1 ARAP2 BRD7 MAP3K19 SLC15A3 STYXL2 HSPB6 ARHGAP32 MNT RALGPS1 KCP
EEF1D FOXF2 TMEM256 NCBP2 SMPDL3B NAT8B NANOS2 CDKL4 SOCS3 DOCK5 CCAR1 PIH1D1 SUOX RILPL2 SUSD4 IQCK NCF1 PDCD1LG2 PPP1R13B BLZF1 DNTTIP2 ELOC MAP4K1 KANSL1L COL5A1
FOXD1 AARD CSNK2A2 TRUB1 EHD2 MAGEA11 RAD18 MARCHF11 RNFT2 GATA4 PRPH2 VPS13B LRRFIP1 MEGF9 FHIP1A ZNF473 DHX35 IKZF4 AK9 ADNP SMCO2 HOXA6 HEATR5A MYO9B H1-0
ROCK1 RNF41 FSHR PLAA RNF216 COG5 SS18 INIP CD72 OR52B2 STOM DHX32 DIP2C APOL6 CHMP2B TVP23A C18orf54 C20orf173 IQCF5 TERF2 RTP1 BMAL1 SF3A3 MSANTD1 NAT2
STX11 KDM5C EFHC1 RHOF TBX22 TATDN3 METTL18 OTOG PEX11A PIK3C3 PRSS37 FBXW9 AKR7A2 KRT80 NLRP2 C5AR2 RAG2 SMOC2 SMAD1 RBFOX2 STK36 LY6G5B PRDM16 LAMA3 LOC100506944
PCGF3 CCDC90B EMC2 ASPM CRNKL1 ENC1 MEI4 ASB11 OR1S1 TPP2 DGKD TTPA CEBPG SLC38A12 EHMT1 ACBD4 BMPR1A NAV1 NACC1 PLK5 SETDB1 PRPSAP1 OSBPL1A ATG16L1 UPF3A
FCER1A KIRREL2 RIPK2 OSM RBBP5 LRRC59 PTK7 DGUOK GPATCH8 ABL1 TMEM154 FAM8A1 RBBP4 MSL2 LGR4 CA13 CLCN1 MYOM2 HAPLN1 DIDO1 NUFIP1 HOXA7 RB1CC1 C1QTNF9B SYNE2
MIEF1 PSMC2 LRRC52 RNF19B PRPF38B CENPO DAPL1 PMPCA PPP1R2 ST6GALNAC2 CENPU INTU SALL4 MTHFS ACSS1 POLR2A RAB23 PUS7L CD207 ZCCHC17 KL ZNF827 SPECC1L NAA15 SNRNP200
GFOD1 VPS26B PPP1R3D ERCC6L ZCWPW1 PCLAF GPR87 OMP TRIM10 RAB7A TOMM22 MGAT3 KLHL34 CTDP1 TEX13A MRPS25 LRCH1 EFCAB6 ZNF382 ESPNL ATP6AP2 PIK3CB BEST2 TM2D2 DPP8
CLDN17 MRPL17 MED10 GK TRMT44 BRD10 CIBAR1 CLEC11A UQCR11 PGK2 OR13J1 PSME3 BUD13 XKR8 MAP3K21 CCR8 DNAI2 LOC100132146 TMEM160 CREB1 APOL2 THRB MSRB3 CEP126 CADM2
ARMC10 PSMD12 AHDC1 GLT8D2 ZC4H2 CCBE1 SHBG CRACR2B TMEM135 PCDHGA1 NEURL1 CXXC1 PDLIM4 STRIP2 EIF3K PRRG1 HOXC5 INSM2 SNX17 KLRB1 KYAT3 ADGRA2 CIMAP1A FAM91A1 PLSCR4
PLPPR4 RP2 LOC102723903 HMGXB4 SLC25A36 FARP1 HTRA3 POP5 INTS11 SLC35D1 ASCC1 SAXO2 CATSPERB UBE2L6 SCML4 SGPL1 LRRIQ1 EIF4E BCL2A1 TAF5L TRMT61A SESTD1
